GO term: CCL21-activated CCR7 signaling pathway
Species: Homo sapiens
Database: Gene Ontology annotations
Description: The series of molecular signals initiated by the binding of the C-C chemokine CCL21 to a C-C chemokine type 7 receptor (CCR7) on the surface of a target cell, and ending with the regulation of a downstream cellular process, e.g. transcription.
Identifier: GO:0038120
Synonyms: CCL21-activated CCR7 signalling pathway
Parent terms: is a chemokine (C-C motif) ligand 21 signaling pathway; is a C-C chemokine receptor CCR7 signaling pathway
Aspect: biological process
Evidence codes: IDA direct assay

Genes annotated directly (2):
- CCL21 (C-C motif chemokine ligand 21): involved in, IDA PMID:14592837
- CCR7 (C-C motif chemokine receptor 7): involved in, IDA PMID:14592837
